response to interleukin-2
Homo sapiens, miEAA, miRPathDB GO Biological process mature

microRNAs (2):
- hsa-miR-141-3p
- hsa-miR-23b-3p
